GO term: cytochrome c biosynthetic process
Species: Canis lupus familiaris
Database: Gene Ontology annotations
Description: The chemical reactions and pathways resulting in the formation of cytochrome c.
Identifier: GO:1903607
Synonyms: cytochrome c anabolism; cytochrome c biosynthesis; cytochrome c formation; cytochrome c synthesis
Parent terms: is a cytochrome biosynthetic process; is a cytochrome c metabolic process
Aspect: biological process
Evidence codes: IEA electronic annotation

Genes annotated directly (1):
- HCCS (holocytochrome c synthase): involved in, IEA
